Organism: Homo sapiens
Source: Orphanet rare diseases and associated genes

Associated genes (2):
- SLCO1B1 (solute carrier organic anion transporter family member 1B1): disease-causing germline mutation(s), PMID:22232210 PMID:23236639
- SLCO1B3 (solute carrier organic anion transporter family member 1B3): disease-causing germline mutation(s), PMID:22232210 PMID:23236639

Disease: Rotor syndrome
A rare inherited metabolic liver disease characterized by benign, chronic, predominantly conjugated, nonhemolytic hyperbilirubinemia with normal liver histology.
Identifier: ORPHA:3111
Parent terms: is a Disorder of bilirubin metabolism and excretion; is a Rare metabolic liver disease
